Organism: Mus musculus
Source: Alliance of Genome Resources curated wild-type expression
Aspect: anatomical structure

Genes expressed here (4):
- Itga4 (integrin alpha 4): (TS28, immunohistochemistry) PMID:7526952
- Med1 (mediator complex subunit 1): (TS28, RNA in situ) PMID:9325263
- Zap70 (zeta-chain (TCR) associated protein kinase): (TS28, RNA in situ) PMID:7553892
- Bcl6 (B cell leukemia/lymphoma 6): (TS28, RNA in situ) PMID:9642131

Further genes annotated to more specific terms (2):
Aff1 Mybl1

Structure: spleen lymphoid follicle
Identifier: EMAPA:35804
Parent terms: part of spleen white pulp
Child terms with annotated genes: spleen secondary B follicle (2)
